Relations of Homo sapiens LMX1B in curated interaction databases, through Pathway Commons

LMX1B interacts with ACTB (IntAct/BioGRID) [PMID 26186194, 28514442, 33961781]; APP (BioGRID) [PMID 21244100, 21832049]; CDC37 (IntAct) [PMID 22939624]; CFTR (IntAct) [PMID 35156780]; CIC (BioGRID) [PMID 29844126]; CREB5 (IntAct/BioGRID) [PMID 32296183]; ESR2 (BioGRID) [PMID 29509190]; HOXA1 (IntAct/BioGRID) [PMID 32296183]; IDI2 (IntAct/BioGRID) [PMID 26186194, 28514442, 33961781]; ISL2 (BioGRID) [PMID 33961781]; LDB1 (IntAct/BioGRID/HPRD) [PMID 12792813, 20211142, 25416956, 26186194, 28514442, 32296183 and 1 more]; LHX6 (BioGRID) [PMID 33961781]; LMO1 (BioGRID) [PMID 33961781]; LMO2 (BioGRID) [PMID 33961781]; LMO3 (BioGRID) [PMID 33961781]; MAB21L1 (IntAct/BioGRID) [PMID 26186194, 28514442, 33961781]; MEIS1 (IntAct/BioGRID) [PMID 26186194, 28514442, 33961781]; MEIS2 (IntAct/BioGRID) [PMID 26186194, 28514442, 33961781]; MFAP4 (BioGRID) [PMID 33961781]; PARS2 (IntAct/BioGRID) [PMID 26186194, 28514442, 33961781]; PAX2 (IntAct) [PMID 15785774]; PBX1 (IntAct/BioGRID) [PMID 26186194, 28514442, 33961781]; PBX2 (IntAct/BioGRID) [PMID 26186194, 28514442, 33961781]; PBX3 (IntAct/BioGRID) [PMID 26186194, 28514442, 33961781]; PKNOX2 (IntAct/BioGRID) [PMID 26186194, 28514442, 33961781].
LMX1B interacts with POTEF (IntAct/BioGRID) [PMID 26186194, 28514442, 33961781]; RBSN (IntAct/BioGRID) [PMID 28514442, 33961781]; SSBP2 (IntAct/BioGRID) [PMID 26186194, 28514442, 33961781]; SSBP3 (IntAct/BioGRID) [PMID 20211142, 26186194, 28514442, 30833792, 33961781]; SSBP4 (IntAct/BioGRID) [PMID 26186194, 28514442, 33961781]; TCF3 (HPRD) [PMID 9199284]; TOP3B (BioGRID) [PMID 35748872].